Organism: Rattus norvegicus
Source: Gene Ontology annotations
Aspect: biological process
Evidence codes: ISO sequence orthology; ISS sequence or structural similarity

Genes annotated directly (2):
- Akr1c3 (aldo-keto reductase family 1, member C3): involved in, ISO
- Prmt3 (protein arginine methyltransferase 3): involved in, ISS; ISO

GO term: negative regulation of retinoic acid biosynthetic process
Any process that stops, prevents or reduces the frequency, rate or extent of retinoic acid biosynthetic process.
Identifier: GO:1900053
Synonyms: down regulation of retinoic acid anabolic process; down-regulation of retinoic acid anabolic process; downregulation of retinoic acid anabolic process; inhibition of retinoic acid anabolic process; negative regulation of retinoic acid anabolic process
Parent terms: is a negative regulation of hormone metabolic process; is a negative regulation of isoprenoid metabolic process; is a negative regulation of vitamin metabolic process; is a negative regulation of lipid biosynthetic process; is a regulation of retinoic acid biosynthetic process
Regulates: negatively regulates retinoic acid biosynthetic process
